GO term: methyltransferase complex
Species: Gallus gallus
Database: Gene Ontology annotations
Description: A protein complex that possesses methyltransferase activity.
Identifier: GO:0034708
Parent terms: is a transferase complex; part of intracellular anatomical structure
Child terms with annotated genes: methylosome (9); histone methyltransferase complex (46); eRF1 methyltransferase complex (1); RNA N6-methyladenosine methyltransferase complex (8); tRNA methyltransferase complex (12); mRNA cap methyltransferase RNMT:RAMAC complex (1)
Aspect: cellular component
Evidence codes: IEA electronic annotation

Genes annotated directly: part of, IEA (6):
METTL15, RBFA, RIOK1, RNMT, THUMPD2, TRMT11

Further genes annotated to more specific terms (71):
DPY30, E2F6, ASH2L, DYDC2, METTL3, TEX10, MCRS1, VIRMA, SUZ12, TAF7, LOC107050768, CBLL1, JARID2, PHF19, ZNF335, KANSL1, WDR4, KDM1A, WDR82, RBBP7, KMT2D, SIRT1, ZC3H13, TRMT10C, MGA,
NCOA6, AEBP2, N6AMT1, SNRPN, WDR5B, METTL6, RBBP4, EED, MAX, TRMT61B, TAF9, METTL14, A0A8V0X885, CLNS1A, INO80C, TRIM37, WBSCR22, WDR77, EZH1, KMT2A, SNRPGP15, TRMT61A, PAXIP1, RBM15, METTL4,
RBM15B, TAF4, SNRPD2, RBBP5, LAS1L, HDAC2, TRMT6, SARS1, HCFC2, SNRPE, ALKBH8, PRMT5, BOD1L1, KMT2C, A0A8V0X2U4, SNRPF, CBX5, MTF2, HDAC9, SETD1A, THUMPD3
